immunodeficiency 53
Xenopus tropicalis, Alliance of Genome Resources disease annotations

A combined T cell and B cell immunodeficiency characterized by recurrent upper and lower respiratory infections, increase in the CD4+ T cell to CD8+ T cell ratio, impaired T-cell proliferative responses to multiple antigens, and impaired ability to produce specific immunoglobulins that has material basis in homozygous or compound heterozygous mutation in the RELB gene on chromosome 19q13.32.

Identifier: DOID:0111992
Synonyms: IMD53
Parent terms: is a autosomal recessive disease; is a combined T cell and B cell immunodeficiency
Evidence codes: IEA electronic annotation

Associated genes (1):
- relb (v-rel avian reticuloendotheliosis viral oncogene homolog B): implicated via orthology, IEA based on RELB (Hsa)
